Organism: Danio rerio
Source: Alliance of Genome Resources disease annotations
Evidence codes: IEA electronic annotation

Associated genes (4):
- afg3l2 (AFG3 like matrix AAA peptidase subunit 2): implicated via orthology, IEA based on AFG3L2 (Hsa)
- chp1 (calcineurin like EF-hand protein 1): implicated via orthology, IEA based on CHP1 (Hsa)
- coq4 (coenzyme Q4 homolog (S. cerevisiae)): implicated via orthology, IEA based on COQ4 (Hsa)
- tuba8l2 (tubulin, alpha 8 like 2): implicated via orthology, IEA based on TUBA4A (Hsa)

Further genes annotated to more specific terms (8):
vamp1a, sacs, mtpap, mars2, ankfy1, kif1ca, nkx6-2, vamp1b

Disease: spastic ataxia
A hereditary ataxia that is characterized by early onset of cerebellar ataxia, pyramidal tract signs and peripheral neuropathy.
Identifier: DOID:0050952
Parent terms: is a hereditary ataxia; is a intellectual disability; is a optic atrophy; is a Spinocerebellar Ataxias; is a Muscle Spasticity
Child terms with annotated genes: spastic ataxia 1 (2); spastic ataxia 2 (1); spastic ataxia 3 (1); spastic ataxia 4 (1); spastic ataxia 5 (1); Charlevoix-Saguenay spastic ataxia (2); spastic ataxia 8 (1)
